# WAY-278377

Organism: Homo sapiens
Source: Probes & Drugs

Targets (8):
- HPGD (15-hydroxyprostaglandin dehydrogenase): biochemical pActivity 4.55
- KDM4E (lysine demethylase 4E): biochemical pActivity 5.55
- NCOR2 (nuclear receptor corepressor 2): biochemical pActivity 5.66
- NPSR1 (neuropeptide S receptor 1): biochemical pActivity 4.6
- NR2E3 (nuclear receptor subfamily 2 group E member 3): biochemical pActivity 6.07
- PPARG (peroxisome proliferator activated receptor gamma): biochemical pActivity 5.66
- PTK2B (protein tyrosine kinase 2 beta): biochemical pActivity 5.84
- RORC (RAR related orphan receptor C): biochemical pActivity 5.5
